Organism: Homo sapiens
Source: ChEA3 tissue library, adipose
Content: genes co-expressed with the factor in samples of this tissue

Co-expressed genes (300):
TRAC, RASGRP1, TRAT1, CD48, TRAV8-3, TRAF3IP3, IL7R, BCL11B, TRBV5-1, LCK, UBASH3A, TRBV19, CD247, CD5, SIRPG, TRBC1, CD3D, TRAV19, TRBV29-1, TRAV29DV5, GPR174, TRAV26-1, TRBV20-1, TRAV13-1, CD3E,
CD2, ITGAL, TRAV12-3, TXK, THEMIS, TRBC2, KLRK1, PRKCQ, TRAV9-2, KLRC4, MAL, TRAV8-2, TRAV13-2, KLRC2, TRAV12-2, SH2D1A, NLRC3, ITGB7, IKZF1, ITK, ICOS, CARD11, GPA33, LTB, GNLY,
CCR7, TRBV2, EDAR, RCAN3, BTLA, TRAV23DV6, TCF7, CAMK4, TRBV12-3, TRGC1, KLRB1, CTSW, CX3CR1, TRBJ1-5, PRF1, P2RY10, PLAC8, TRAV20, IL2RG, CCR12P, SAMD3, TRAV8-6, TRBJ1-6, TBX21, KLRC4-KLRK1,
TRBJ1-4, CLEC2D, IPCEF1, ANKRD55, CTB-133G6.1, NUP210, KLRF1, STAP1, CD40LG, FYB1, SEPTIN6, RP3-477M7.5, TRAV38-1, RP11-327P2.7, SP140, SKAP1, IGHV1OR15-1, RP11-294C11.4, SLAMF6, TRBV18, TRBV6-1, TRAV4, SNX20, TRAV8-1, TRGV10,
TRBV15, FCRL6, PDE7A, ZAP70, TRBV7-2, RP11-277P12.6, GCSAM, IGLV3-12, HPCAL4, CYTIP, TRAV12-1, TRAV2, TRBV11-1, SELL, TRDV1, TIGIT, NME8, TRBV30, TRAV17, ERMN, IL2RB, STAT4, GPR15, TNFRSF17, SPOCK2,
MS4A1, TRBV10-3, TRBJ1-3, TRAV6, RASSF5, TRBV6-6, TRGC2, SLAMF1, PTPRC, LAX1, EOMES, SH2D1B, TRAV1-2, NCR3, TAGAP, PIM2, KIR3DS1, TRBJ1-1, TRBV5-4, RP13-93L13.1, TRAV21, TRBV9, TRBV7-8, C11orf21, FCRL3,
DENND2D, TRAV5, TRAV10, CTLA4, NKG7, MYBL1, TRAV1-1, GZMH, CASP1P2, RP11-402J7.2, RIPOR2, TRBJ1-2, PRKCB, DENND1C, S1PR5, KIF21B, BIN2, CDC14A, TRBV6-5, HMGB3P32, TRAV35, TMC8, TRBV3-1, P2RY8, STK4,
TRAV16, TRAV25, SEMA4D, FCRL1, DEF6, RP11-493L12.6, CD79A, CD8A, SASH3, TRAV22, CYLD, SELPLG, TRBV6-2, GFI1, SLA2, NAT8B, NCR1, TRAV36DV7, ARHGAP30, TRAV38-2DV8, CD8B, TRBV23-1, FAM30C, TRBV14, GVINP1,
SIT1, SPN, TRBV7-9, GBP5, CERKL, TRAV24, CD27, PARP8, TCL1A, DGKA, PATL2, IGHJ3P, TRBV27, CXCR4, CD28, CD19, TRDV2, CD6, TRAV30, GZMK, TRAV14DV4, PYHIN1, KCNA3, XCL2, CLUHP3,
IFNG, LY9, TRAV27, CYFIP2, GZMB, CDC42SE2, GPR171, PAG1, RHOH, TRBV10-2, PIK3CD, LCP2, CXCR2P1, RGS18, CRTAM, KRT72, CLEC1B, JAKMIP1, TTC24, BTG1P1, TMEM156, RAP1GAP2, TRBV24-1, DTHD1, CLEC17A,
TRAV26-2, MGAT4A, TRBV21-1, ARRDC5, PAGE2B, CCR9, HSH2D, RASAL3, JCHAIN, ZNF831, GPSM3, ANXA2R, KIR2DS1, CD7, MAP4K1, RASGRP2, C12orf42, TRIM40, OR10G2, APOBEC3G, GPR65, GZMA, CCR6, PCED1B, TRBV7-6,
CEACAM21, CD244, SPATA13, JAK3, CD22, IGLV3-13, TRAV3, PTPN22, TMEM71, IKZF3, TRGV8, CD53, LY6G6F, C21orf91, FCMR, ARL4C, CORO1A, FTH1P22, P2RX5, APOBEC3A, BTN3A1, TRAV18, PTPN7, TRBV4-1, ZNF683

Transcription factor: LEF1 (lymphoid enhancer binding factor 1)
